Disease: Right isomerism
Species: Homo sapiens
Database: Orphanet rare diseases and associated genes
Description: A form of heterotaxy characterized by both atrial appendages having the morphology of a right atrial appendage, often associated with two morphologically right lungs and/or bronchi, and asplenia. Associated cardiovascular defects are frequent, including dextrocardia or mesocardia, common atrioventricular junction (atrioventricular septal defect), ventricular hypoplasia in half of cases, anomalous ventriculo-arterial connections (malposition or transposition of the great arteries), anomalous systemic and pulmonary venous connections (total anomalous pulmonary venous return), absent coronary sinus, and frequent subpulmonary stenosis. Cardiac arrhythmias are frequently observed. Typical extracardiac anomalies are midline liver, intestinal malrotation.
Identifier: ORPHA:97548
Parent terms: is a Visceral heterotaxy; is a Syndromic visceral malformation of the liver, biliary tract, pancreas or spleen; is a Genetic cardiac anomaly

Associated genes (1):
- GDF1 (growth differentiation factor 1): disease-causing germline mutation(s), PMID:20413652
